M2912
Homo sapiens, Probes & Drugs

Targets (13):
- ADORA3 (adenosine A3 receptor): biochemical pActivity 5.0
- PARP1 (poly(ADP-ribose) polymerase 1): biochemical pActivity 6.03; cellular pActivity 6.85
- PARP10 (poly(ADP-ribose) polymerase family member 10): biochemical pActivity 5.54
- PARP11 (poly(ADP-ribose) polymerase family member 11): cellular pActivity 7.17
- PARP12 (poly(ADP-ribose) polymerase family member 12): biochemical pActivity 5.58
- PARP2 (poly(ADP-ribose) polymerase 2): cellular pActivity 6.7
- PARP3 (poly(ADP-ribose) polymerase family member 3): cellular pActivity 6.96
- PARP6 (poly(ADP-ribose) polymerase family member 6): cellular pActivity 5.58
- PARP8 (poly(ADP-ribose) polymerase family member 8): biochemical pActivity 5.89
- SLC6A3 (solute carrier family 6 member 3): biochemical pActivity 4.72
- TIPARP (TCDD inducible poly(ADP-ribose) polymerase): cellular pActivity 6.48
- TNKS (tankyrase): biochemical pActivity 9.22
- TNKS2 (tankyrase 2): biochemical pActivity 9.05
